Organism: Homo sapiens
Source: Enrichr library Rummagene transcription factors
Set type: gene sets mined from supplementary tables of open-access papers
Resource: https://rummagene.com/

Genes (26):
- ACSL1 (acyl-CoA synthetase long chain family member 1)
- AGTPBP1 (ATP/GTP binding carboxypeptidase 1)
- DNM1 (dynamin 1)
- DSG2 (desmoglein 2)
- ECT2 (epithelial cell transforming 2)
- FBL (fibrillarin rRNA 2'-O-methyltransferase)
- GATAD2A (GATA zinc finger domain containing 2A)
- IMPDH1 (inosine monophosphate dehydrogenase 1)
- KIF11 (kinesin family member 11)
- MEX3C (mex-3 RNA binding family member C)
- MRE11 (MRE11 double strand break repair nuclease)
- NFKB2 (nuclear factor kappa B subunit 2)
- POLD3 (DNA polymerase delta 3, accessory subunit)
- PYCR3 (pyrroline-5-carboxylate reductase 3)
- RMI2 (RecQ mediated genome instability 2)
- S100A7 (S100 calcium binding protein A7)
- S100A7A (S100 calcium binding protein A7A)
- S100A7P3 (S100 calcium binding protein A7 pseudogene 3)
- SLC52A1 (solute carrier family 52 member 1)
- SLC52A2 (solute carrier family 52 member 2)
- SMARCA4 (SWI/SNF related BAF chromatin remodeling complex subunit ATPase 4)
- SNX8 (sorting nexin 8)
- TAF2 (TATA-box binding protein associated factor 2)
- TNR (tenascin R)
- TTC27 (tetratricopeptide repeat domain 27)
- URI1 (URI1 prefoldin like chaperone)

Set: PMC4141782-pone.0105522.s006.xls-SMAD5-Unnamed 1 SMAD5
Study: PMC4141782
